Organism: Homo sapiens
Source: Harmonizome dataset PFOCR Pathway Figure Associations 2023
Set type: pathway

Genes (13):
- ALDOA (aldolase, fructose-bisphosphate A)
- BMP15 (bone morphogenetic protein 15)
- EBP (EBP cholestenol delta-isomerase)
- ENO1 (enolase 1)
- FDPS (farnesyl diphosphate synthase)
- GDF9 (growth differentiation factor 9)
- LDHA (lactate dehydrogenase A)
- MVK (mevalonate kinase)
- PFKP (phosphofructokinase, platelet)
- PMVK (phosphomevalonate kinase)
- SLC38A3 (solute carrier family 38 member 3)
- SQLE (squalene epoxidase)
- TPI1 (triosephosphate isomerase 1)

Set: PMC2742468__F1
Metabolic cooperativity between oocytes and cumulus cells, and the role of oocyte-derived paracrine factors in promoting metabolism in cumulus cells (Pathway Figure Optical Character Recognition, )
Study: PMC2742468
Link: https://pfocr.wikipathways.org/figures/PMC2742468__F1.html
